Organism: Homo sapiens
Source: Probes & Drugs

Targets (5):
- MAPK1 (mitogen-activated protein kinase 1): biochemical pActivity 5.3
- TDP1 (tyrosyl-DNA phosphodiesterase 1): biochemical pActivity 4.7
- KDM4E (lysine demethylase 4E): biochemical pActivity 4.85
- FBXO3 (F-box protein 3): biochemical pActivity 5.0
- ADRB2 (adrenoceptor beta 2)

Compound: ETHYLNOREPINEPHRINE
